# mitochondrial fragmentation involved in apoptotic process (GO:0043653)

Organism: Rattus norvegicus
Source: miEAA, GO Annotations indirect mature

microRNAs (1):
- rno-miR-145-5p
